# pyloric

Organism: Homo sapiens
Source: Harmonizome dataset GeneRIF Biological Term Annotations
Set type: biological term
Association: gene-biological term associations from literature-supported statements describing functions of genes
Measurement: association by literature curation

Genes (15):
- CAVIN1 (caveolae associated protein 1)
- CDX2 (caudal type homeobox 2)
- GNAS (GNAS complex locus)
- IGF1 (insulin like growth factor 1)
- ISL1 (ISL LIM homeobox 1)
- ITGA6 (integrin subunit alpha 6)
- ITGB4 (integrin subunit beta 4)
- KRAS (KRas proto-oncogene, GTPase)
- MBNL1 (muscleblind like splicing regulator 1)
- NKX2-5 (NK2 homeobox 5)
- NOS1 (nitric oxide synthase 1)
- PLEC (plectin)
- SOX9 (SRY-box transcription factor 9)
- TFF3 (trefoil factor 3)
- TYMP (thymidine phosphorylase)
